Organism: Rattus norvegicus
Source: Rat Genome Database, Mammalian Phenotype annotations

Genes whose perturbation gives this phenotype (1):
- Cryba1 (crystallin, beta A1): PMID:17931883

Further genes annotated to more specific terms (2):
Agtr1a, Wars2

Phenotype: abnormal vascular development
aberrant process of vascular formation
Identifier: MP:0000259
Synonyms: vascular development abnormalities
Parent terms: is a abnormal blood vessel morphology; is a abnormal cardiovascular development
Child terms with annotated genes: abnormal angiogenesis (2)
